positive regulation of mhc class ii biosynthetic process
Homo sapiens, Harmonizome dataset GO Biological Process Annotations

Any process that activates or increases the frequency, rate or extent of the chemical reactions and pathways resulting in the formation of MHC class II. (Gene Ontology, GO_0045348)

Link: http://amigo.geneontology.org/amigo/term/GO:0045348
Set type: biological process
Association: gene-biological process associations from curated gene annotations
Measurement: association by literature curation

Genes (8):
- AZU1 (azurocidin 1)
- CIITA (class II major histocompatibility complex transactivator)
- IFNG (interferon gamma)
- IL10 (interleukin 10)
- IL4 (interleukin 4)
- SIRT1 (sirtuin 1)
- TLR4 (toll like receptor 4)
- XBP1 (X-box binding protein 1)
